F2
Homo sapiens, Harmonizome dataset Pathway Commons Protein-Protein Interactions

coagulation factor II (thrombin). Coagulation factor II is proteolytically cleaved to form thrombin in the first step of the coagulation cascade which ultimately results in the stemming of blood loss. F2 also plays a role in maintaining vascular integrity during development and postnatal life. Finally, peptides derived from the C-terminus of this protein have antimicrobial activity against E. coli and P. aeruginosa. Mutations in F2 leads to various forms of thrombosis and dysprothrombinemia. [provided by RefSeq, Nov 2014] (NCBI Entrez Gene Database, 2147)

Link: http://www.ncbi.nlm.nih.gov/gene/2147
Set type: interacting protein
Association: protein-protein associations from low-throughput or high-throughput protein-protein interaction data
Measurement: association by data aggregation

Genes (228):
GGCX, PDZRN4, THBS1, GCC2, LDB3, SLC9A8, HP, FGB, KRT16, SCAF1, KRT14, C9, CFB, F5, DNA2, C3, SACS, SPTLC2, PLAU, HPX, COL6A6, ASPM, GABBR1, PROC, F10,
APOC3, PCDH1, SERPINC1, DICER1, NPHS1, PPBP, FURIN, DGKG, AKR7A2, AMBP, AP1M1, JARID2, CFH, PROS1, SERPINE1, HBA2, ZNF232, CDCP1, OR3A2, NLRC4, VWF, CAMTA1, LUM, SDC4, ITGA2B,
CLU, F11, CRB1, SERPINA1, TIAM1, DERL1, C1QBP, GC, APCS, ZNF292, IGF2, HGFAC, KIAA0232, GARIN5B, PHC3, UBE2L3, ATM, GJC2, RANBP3, SLC25A13, IGKC, TRIM33, IGLL5, SERPINA5, ITGB5,
PCED1B, SERPINB6, SERPING1, KRT6A, PON1, ZYX, DCC, KRT6B, F13A1, OPTN, APOE, SPATA31A7, C1R, F9, C4BPA, IGLC2, CROT, RYR2, OR8D2, AMPD3, SHBG, SLC1A5, IGHG2, EXOC6, CFD,
CEP44, TTR, ORM2, BBC3, PEG3, KRT1, NCOA3, GP5, A2M, SAA4, PRSS1, KIRREL1, ALB, TTPAL, C6, KLK3, PROZ, RANBP2, ITGB3, KRT13, KIAA0753, C4A, AP4E1, APOC2, F2RL2,
PON3, SPAST, GFAP, GP1BB, RESF1, TRAPPC11, ITGA2, GP9, HRG, APOC1, CST3, IGFBP3, KLC1, PF4V1, DDB1, APOM, OBSL1, F7, APOA2, TTN, KNG1, CNOT1, AGA, F2RL3, PRSS3,
IGHG1, ADRA1B, SLA2, RLF, C4BPB, SETX, SPP1, IGDCC4, PLA2G4F, MYL4, VTN, CPB2, LBP, GRAP2, GP1BA, GCN1, LAT, APOA1, ITIH1, IGFBP5, PLG, EPYC, KCNMA1, CACNA1I, CLCA2,
KRT9, F2R, APOA4, ST13, F13B, QTRT2, CP, F2RL1, DDIT3, HPR, SERPIND1, PROCR, THBD, SGO2, ITGA5, PALB2, FGG, DUOX1, PLAG1, DMD, THRAP3, AANAT, SH3BP5, ITIH2, GSN,
F8, C1S, AHSG, SCN5A, DCD, CHKB, TSC22D1, KRT5, FN1, MIA2, PLAT, OR2T6, CABLES1, PDE4B, FGA, TLN2, SAA2, SORBS3, SERPINE2, A1BG, MYLK3, KRT10, SERPINB8, IGFALS, IGF1,
ITIH4, CDC45, CD5L
